microRNA set: selective autophagy
Species: Homo sapiens
Database: miEAA, miRPathDB GO Biological process mature

microRNAs (4):
hsa-miR-17-5p, hsa-miR-19a-3p, hsa-miR-34a-5p, hsa-miR-9-3p
